Organism: Macaca mulatta
Source: Gene Ontology annotations
Aspect: biological process
Evidence codes: IEA electronic annotation

Genes annotated directly: involved in, IEA (7):
PROX1, TMEM108, NEUROD1, FXR1, MDK, TUBA4A, BLOC1S6

GO term: dentate gyrus development
The process whose specific outcome is the progression of the dentate gyrus over time, from its formation to the mature structure. The dentate gyrus is one of two interlocking gyri of the hippocampus. It contains granule cells, which project to the pyramidal cells and interneurons of the CA3 region of the ammon gyrus.
Identifier: GO:0021542
Parent terms: is a animal gross anatomical part developmental process; part of hippocampus development
